microRNA set: Gja6
Species: Mus musculus
Database: miEAA, miRTarBase mature

microRNAs (1):
mmu-miR-30e-5p
